Organism: Homo sapiens
Source: Enrichr library BioPlex 2017
Set type: proteins that physically interact with the named protein or belong to its complex
Resource: http://bioplex.hms.harvard.edu/

Genes (37):
AASDH, TPRKB, PPP6R2, SLX4IP, CLIP1, TMTC4, FEM1B, TES, CENPL, TEX35, CCNJ, DKK3, USP46, RHPN1, INTS4, STX12, GOLGA2, CENPN, WWOX, RTCA, PRORP, STX7, GUCD1, SLC15A4, NXN,
HSPD1, BLZF1, CLASP2, ALDH1A3, TDP2, FAM219A, USP12, DOCK11, STK25, CDK2, HARS2, NIF3L1

Set: GORASP1
